Relations of Homo sapiens FAH in curated interaction databases, through Pathway Commons

FAH interacts with ABAT (BioGRID) [PMID 26344197]; ADAMTSL4 (IntAct/BioGRID) [PMID 25416956]; ALDH6A1 (BioGRID) [PMID 35831314]; ASS1 (BioGRID) [PMID 35831314]; CHRDL2 (IntAct/BioGRID) [PMID 32296183]; EGFR (IntAct/BioGRID) [PMID 20029029, 31980649]; GOT2 (BioGRID) [PMID 26344197]; KRTAP10-8 (IntAct/BioGRID) [PMID 25416956]; KRTAP13-3 (IntAct/BioGRID) [PMID 32296183]; KRTAP5-9 (IntAct/BioGRID) [PMID 25416956]; LDHA (BioGRID) [PMID 26344197]; LYPLAL1 (BioGRID) [PMID 35831314]; NHLRC2 (BioGRID) [PMID 30397336]; PGM1 (BioGRID) [PMID 26344197]; PLEKHF2 (IntAct/BioGRID) [PMID 32296183]; PRKN (BioGRID) [PMID 35256949]; SERTAD1 (IntAct/BioGRID) [PMID 25416956]; SORD (BioGRID) [PMID 26344197]; TCF4 (IntAct/BioGRID) [PMID 25416956]; TRIM67 (BioGRID) [PMID 36215168]; ZRANB1 (BioGRID) [PMID 35944360].